Organism: Caenorhabditis elegans
Source: WormEnrichr library GO Molecular Function AutoRIF
Set type: genes linked to the term through PubMed papers that mention both

Genes (20):
- fem-2 (Protein phosphatase fem-2)
- paa-1 (putative serine/threonine-protein phosphatase PP2A regulatory subunit)
- klp-7 (Kinesin-like protein)
- pptr-1 (Serine/threonine-protein phosphatase 2A regulatory subunit pptr-1)
- tpxl-1 (TPX2 domain-containing protein)
- lem-4 (Ankyrin repeat and LEM domain-containing protein 2 homolog)
- pptr-2 (Serine/threonine protein phosphatase 2A regulatory subunit)
- hsp-90 (Heat shock protein 90)
- fem-1 (Sex-determining protein fem-1)
- rsa-2 (Regulator of spindle assembly protein 2)
- rsa-1 (Serine/threonine-protein phosphatase 2A regulatory subunit rsa-1)
- unc-6 (Netrin unc-6)
- fem-3 (Sex-determination protein fem-3)
- mex-5 (Zinc finger protein mex-5)
- unc-54 (Myosin-4)
- myo-3 (Myosin-3)
- cash-1 (Striatin N-terminal domain-containing protein)
- unc-5 (Netrin receptor unc-5)
- sur-6 (Serine/threonine-protein phosphatase 2A regulatory subunit sur-6)
- let-92 (Serine/threonine-protein phosphatase 2A catalytic subunit)

Set: protein phosphatase 2A binding (GO:0051721)
